# endolymphatic sac

Organism: Mus musculus
Source: Alliance of Genome Resources curated wild-type expression
Aspect: anatomical structure

Genes expressed here (18):
- Fut4 (fucosyltransferase 4): (TS26, immunohistochemistry) PMID:8593669; (TS24, immunohistochemistry) PMID:8593669; 1 more
- Slc26a4 (solute carrier family 26, member 4): (TS21, RNA in situ) PMID:10449762; (TS24, immunohistochemistry) PMID:31695761; 7 more
- Sox10 (SRY (sex determining region Y)-box 10): (TS27, knock-in reporter) PMID:23684581; (TS24, knock-in reporter) PMID:23684581
- Aqp1 (aquaporin 1): (TS28, immunohistochemistry) PMID:12031518; (TS28, RT-PCR) PMID:12031518
- Aqp9 (aquaporin 9): (TS28, RT-PCR) PMID:12031518
- Alk (anaplastic lymphoma kinase): (TS21, RNA in situ) PMID:16458083; (TS20, RNA in situ) PMID:16458083
- Aqp4 (aquaporin 4): (TS28, RT-PCR) PMID:12031518
- Aqp5 (aquaporin 5): (TS28, RT-PCR) PMID:12031518
- Aqp3 (aquaporin 3): (TS28, RT-PCR) PMID:12031518; (TS28, immunohistochemistry) PMID:12031518
- Acvr1 (activin A receptor, type 1): (TS20, RNA in situ) PMID:7577669
- Ric8a (RIC8 guanine nucleotide exchange factor A): (TS20, knock-in reporter) PMID:12971991
- Aqp7 (aquaporin 7): (TS28, RT-PCR) PMID:12031518
- Cyba (cytochrome b-245, alpha polypeptide): (TS22, immunohistochemistry) PMID:18292807
- Arhgef10 (Rho guanine nucleotide exchange factor 10): (TS20, RNA in situ) PMID:14508709
- Prickle1 (prickle planar cell polarity protein 1): (TS20, RNA in situ) PMID:14516664
- Pkd2 (polycystin 2, transient receptor potential cation channel): (TS22, knock-in reporter) PMID:30378388; (TS21, knock-in reporter) PMID:30378388
- Rdh10 (retinol dehydrogenase 10 (all-trans)): (TS20, RNA in situ) PMID:18399539; (TS22, RNA in situ) PMID:18399539
- Wnt2b (wingless-type MMTV integration siteWNT): (TS25, RNA in situ) PMID:14695375

Further genes annotated to more specific terms (5):
- Aqp2 (aquaporin 2)
- Dll1 (delta like canonical Notch ligand 1)
- Hmx2 (H6 homeobox 2)
- Jag1 (jagged 1)
- Usp8 (ubiquitin specific peptidase 8)

Identifier: EMAPA:17593
Parent terms: part of inner ear
Child terms with annotated genes: endolymphatic sac mesenchyme (1); endolymphatic sac epithelium (7)
